# Rap1 signalling

Organism: Rattus norvegicus
Source: Reactome, Enrichment Map gene sets
Note: members projected from human orthologs

Genes (15):
- Rasgrp1 (RAS guanyl releasing protein 1)
- Rap1gap2 (RAP1 GTPase activating protein 2)
- Sipa1 (signal-induced proliferation-associated 1)
- Prkg1 (protein kinase cGMP-dependent 1)
- Rap1a (RAP1A, member of RAS oncogene family)
- Prkacb (protein kinase cAMP-activated catalytic subunit beta)
- Ywhab (tyrosine 3-monooxygenase/tryptophan 5-monooxygenase activation protein, beta)
- Raf1 (Raf-1 proto-oncogene, serine/threonine kinase)
- Rasgrp2 (RAS guanyl releasing protein 2)
- Rapgef4 (Rap guanine nucleotide exchange factor 4)
- Rapgef3 (Rap guanine nucleotide exchange factor 3)
- Prkaca (protein kinase cAMP-activated catalytic subunit alpha)
- Ywhaz (tyrosine 3-monooxygenase/tryptophan 5-monooxygenase activation protein, zeta)
- Rap1b (RAP1B, member of RAS oncogene family)
- Rap1gap (Rap1 GTPase-activating protein)

Identifier: R-RNO-392517.1
